Disease: juvenile polyposis syndrome
Species: Drosophila melanogaster
Database: Alliance of Genome Resources disease annotations
Description: A gastrointestinal system disease that is characterized by predisposition to hamartomatous benign polyps in the gastrointestinal tract, specifically in the stomach, small intestine, colon, and rectum.
Identifier: DOID:0050787
Synonyms: BMPR1A-related juvenile polyposis; familial polyposis of entire gastrointestinal tract; GENERALIZED JUVENILE POLYPOSIS/JUVENILE POLYPOSIS COLI; JIP; JPS; juvenile intestinal polyposis
Parent terms: is a autosomal dominant disease; is a Cronkhite-Canada syndrome; is a Hereditary Neoplastic Syndromes
Child terms with annotated genes: juvenile polyposis-hereditary hemorrhagic telangiectasia syndrome (1)
Evidence codes: IEA electronic annotation

Associated genes (7):
- dpp (decapentaplegic): implicated, CEA (P{UAS-dpp.RNAi.U}unspecified) PMID:23733344
- Mad (Mothers against dpp): implicated, CEA (Mad<12>) PMID:23733344; CEA (P{HD_CFD00651}unspecified) PMID:32277031
- Med (Medea): implicated, CEA (P{HD_CFD00386}unspecified) PMID:32277031; CEA (P{KK108412}unspecified) PMID:32277031 | implicated via orthology, IEA based on SMAD4 (Hsa), Smad4 (Mmu)
- puc (puckered): implicated, CEA (P{A92}puc<E69>|P{KK101278}unspecified) PMID:34197724
- put (punt): implicated, CEA (put<135>) PMID:23733344
- shn (schnurri): implicated, CEA (P{KK101278}unspecified) PMID:34197724; CEA (P{KK101278}unspecified) PMID:32277031; CEA (P{A92}puc<E69>|P{KK101278}unspecified) PMID:34197724; 1 more
- tkv (thickveins): implicated via orthology, IEA based on BMPR1A (Hsa), Bmpr1a (Mmu) | implicated, CEA (tkv<4>) PMID:23733344; CEA (tkv<C90R-mCherry>) PMID:29745898; CEA (tkv<M442T-mCherry>) PMID:29745898; 3 more

Shown not to apply (1):
- tkv : not implicated, CEA (tkv<R409C-mCherry>) PMID:29745898
